MLL3/4 complex
Rattus norvegicus, Gene Ontology annotations

A protein complex that can methylate lysine-4 of histone H3, and which contains either of the protein subunits MLL3 or MLL4 in mammals, or equivalent in other species.

Identifier: GO:0044666
Synonyms: Trr/COMPASS-like complex
Parent terms: is a histone methyltransferase complex
Aspect: cellular component
Evidence codes: IBA biological aspect of ancestor; IEA electronic annotation; ISO sequence orthology

Genes annotated directly (5):
- Pagr1 (Paxip1-associated glutamate-rich protein 1): part of, IBA; ISO
- Kmt2c (lysine methyltransferase 2C): part of, IEA; ISO
- Kmt2d (lysine methyltransferase 2D): part of, IBA; IEA; ISO
- Kdm6b (lysine demethylase 6B): part of, IBA
- Rbbp5 (RB binding protein 5, histone lysine methyltransferase complex subunit): part of, IEA; ISO

Genes annotated directly: part of, ISO (6):
Ash2l, Dpy30, Kdm6a, Ncoa6, Paxip1, Wdr5
